Transcription factor: ctcf (CCCTC-binding factor (zinc finger protein))
Species: Danio rerio
Database: UniBind robust binding sites
Method: ChIP-seq peaks with a well-placed motif match, within 1000 bases of a transcription start site

Genes with a site, most supported first (796):
ildr1a, si:zfos-1011f11.2, farp1, si:ch73-271a5.1, ENSDARG00000117575, linc.thor, eif3f, fam114a1, clockb, gtf2e2, qdprb.1, adgrl3.1, pds5a, haspin, 5S_rRNA, lrba, g3bp2a, ints12, snapc3, psip1a, alg11, cpb2, zic2b, ubac2, cldng,
kctd12.2, tpt1, vwa10.1, maml3, unc93b1, tmem109, dnaja1, si:ch211-214c7.5, map2k7, fbxo48, aplf, zgc:66455, qtgal, trim35-1, tiprl, ENSDARG00000117824, pigp, ddx56, ccar2, ptpn11a, tmed2, snx30, si:ch73-234b20.4, cdc42se2, snx24,
cops4, wu:fk95d07, depdc5, nt5c2l1, pbdc1, dmtn, si:dkey-179g5.15, ENSDARG00000107280, mtus2a, ilk, znrd2, med13a, rps6kb1a, bbx, zpr1, atg101, rad51c, stard13a, pom121, si:dkey-106a24.2, myo18aa, morn3, tmem120b, sp1, mettl1,
mkrn2, mkrn2os.1, hoxc6b, tp53rk, dnajc14, si:dkey-33m11.8, camk1b, ushbp1, tax1bp3, tbl1xr1a, rpf1, Metazoa_SRP, dido1, ENSDARG00000096939, slc2a9l1, psmd6, ipo9, sulf2a, trpc4apa, acad9, ENSDARG00000117730, dynlt3, nhsb, col6a2, si:dkey-202e22.2,
etnk2, odad1, park7, mrto4, abhd6a, LOC137496760, LOC100329480, cdr2b, mettl9, eif3c, ppp4cb, kansl1a, ccdc6b, rundc3ab, rac1a, ghdc, mto1, arhgef15b, waca, psme4b, fbxo11b, synpo2lb, hoxb5b, arl4d, si:dkey-11c5.11,
phkg2, ccdc186, srsf2a, lrrc59, nat9, si:dkey-49c17.2, tdrkh, cyth1b, rpl38, ptprea, dnajb12b, actn2a, prorsd1, cfap36, slc30a6, mpc1, ddx21, ENSDARG00000115989, prkg2l, slf2, dennd10, zmp:0000000662, letm1, mocos, bmpr1aa,
bcl11aa, si:ch211-67n3.10, flrt3, si:dkey-157l19.2, kcnh5b, mrpl14, glo1, fgfr2, cox5b2, klhdc3, tlr1, si:ch73-302a4.5, ENSDARG00000116994, ndst1a, slc25a51b, cenpu, trpt1, dnd1, pofut4, rab9b, polr1a, ptcd3, fgfrl1a, selenot2, kdm3b,
ran, si:dkey-83d4.5, ctbp1l, pmf1, fibpa, mbnl3, map7d3, gdpd2, cul4b, gabrp, srpx2, mir145, taf7, tmem35a, itga6l, pcdh10b, grhpra, top6bl, nsd1a, rmnd5b, nipsnap2, dmac2, sirt2, pik3cb, strn4,
si:ch211-11n16.2, snx19b, aldh3a2a, si:dkey-103g5.5, tlcd5a, mark4b, gosr1, hic1, wdr81, dhrs13a.3, gdpd5b, hdac12, pds5b, si:dkey-26o16.7, agfg1a, aplp1, rhoga, si:ch211-276c2.3, pxylp1, si:dkey-96g2.1, znf407, sri, si:ch73-22o12.1, znf526, tpi1b,
lpcat3, u2af2a, si:ch1073-443n13.2, tnfrsf1a, zgc:174935, si:dkey-87o1.2, si:dkey-233k19.2, krtcap2, cadm4, im:7147486, ENSDARG00000112961, zgc:194210, ENSDARG00000117783, cep85, zgc:101716, ubqln4, khdc4, azi2, coq8ab, egln3, lrrc57, si:ch211-266g18.10, si:ch73-204p21.5, efcab11, nrxn3a,
ccdc6a, tslig3a, si:ch211-195b21.5, aftphb, ppp1cb, kcnh1a, jade1, rcan3, hectd1, evla, pkdccb, znf839, eif2s1a, prkd3, naa30, zgc:171599, zgc:113372, clns1a, si:dkey-5i3.5, si:ch211-1e14.4, tat, cotl1, klhl36, wee1, trhr2,
znf423, si:dkey-73n10.12, as.6490, si:dkey-111m11.1, alpk3a, pik3c2a, bckdha, exosc5, clasrp, vaspb, ccnl1a, dvl3b, pid1, atp5if1a, fhod3a, stpg1, meaf6, si:busm1-12f11.2, pbxip1a, tuft1b, mrps21, mirlet7d-2, seh1l, cthrc1a, hoxa1a,
adnp2b, si:ch211-239d6.3, ENSDARG00000103700, sdhaf3, si:ch211-152p11.4, yars1, si:dkeyp-34f6.4, atxn1a, si:dkey-284p5.3, fam133b, med30, zgc:113452, zgc:174263, polr2d, ss18, npc1, slc1a7a, usp33, slc25a24l, dvl3a, greb1l, olfml2bb, arpc5a, tox, septin2,
stag1a, hectd3, si:dkey-265a7.8, myom1a, si:dkeyp-13d12.16, si:dkey-154p10.5, astn1, ENSDARG00000097594, ankrd45, gadd45bb, rnf212b, psmb5, esyt2a, ftr15, si:dkey-20f20.4, sema4e, adcyap1r1a, yju2, eef2b, plekhj1, sugp1, smim8, znf292b, ankrd6b, lrp11,
med23, gnpat, fsaf1, psmc6, jag2b, clocka, LOC137488748, aasdh, nrbp1, stx11b.1, stx11b.2, acot20, rnf144ab, allc, acat2, cd164, si:dkey-65b13.1, si:dkey-65b13.12, ak9, atf6, ankef1a, stmn4, cdc42bpab, si:dkey-1j5.4, srp9,
galnt14, gtf3c2, slc35f1, esrrgb, LOC137488751, LOC137488752, LOC137488750, extl3, riox1, JMY, zgc:152948, taf1c, fnbp1b, rtknb, smarcb1b, idh3b, ptpra, vav2, si:dkey-112m2.1, gpat3, polq, ddias, ccdc90b, alg8, zbtb16a,
igsf9bb, nrg2a, rrm1, rbm22, ndst1b, rbm11, slc47a1, tmem185a, ndufa2, irf1b, fblim1, fndc10, nuak2, cdkn1a, def6b, si:ch73-138e16.6, znf1159, myo9bl, zgc:171601, atrip, zranb3, r3hdm1, si:dkey-121a11.3, si:ch211-197g15.9, midn,
eef2a.1, s1pr3a, p3h2, dnaja3b, yju2b, wdr83, si:dkey-44g23.10, hmox2a, senp7b, si:dkeyp-34c12.1, LOC137489057, ncbp2, sirt7, ip6k1, samhd1a, zgc:114123, adtrp1, sac3d1, exosc10, phf20b, bcl2l1, fkbpl, adnpb, si:ch211-104f13.3, rcc2,
rerea, szrd1, dre-mir-26b, r3hdml, si:ch73-206d17.1, dtx3, plxna1a, klf15, si:ch211-32k20.1, si:dkey-81p22.11, LOC560023, micos10, ENSDARG00000112258, reps2, ENSDARG00000117352, ENSDARG00000023840, ppm1ka, pfn1, cyp17a2, abcg2a, cul2, sugct, nck1b, galnt11, ipo4,
map3k22, si:ch211-161h7.8, si:dkey-226l10.6, nup58, lrrc34, skilb, stag1b, larp4b, dip2ca, mchr2b, dcakd, zgc:114188, si:ch211-284k5.2, ENSDARG00000082399, hdac10, ubap1la, dgkzb, det1, cry2, e2f4, dusp8a, si:ch211-67p11.3, arid3b, dus2, mafb,
glg1a, trim44, pdhx, chmp1a, slc10a3, si:ch73-211l13.2, fmc1, ENSDARG00000117574, tefb, xpo6, si:dkey-93n13.4, si:dkey-93n13.2, zgc:66443, dnajc7, mettl2a, mien1, kansl1b, si:dkey-35i15.3, si:dkey-31n5.4, ube2z, hoxb5a, cbx1a, si:ch211-246i5.4, chadla, ddx5,
grb2b, sult3st1, slc25a39, emc10, rn7sl1, smg1, carm1, LOC137490804, rgs9a, mlx, hrob, actb2, gna12a, zc3h7a, si:ch211-66h3.4, pmp22a, adgre5a, rdh8a, luc7l3, si:ch211-222h17.9, fbxo7, rtcb, agbl5, tulp3, aebp2,
si:ch1073-235m9.1, ptprz1b, coa6, si:dkey-14d8.9, foxm1, rhno1, si:ch211-157e21.2, cdk17, si:ch211-281k12.4, ttll12, ovch1, si:dkey-153k10.7, dclre1c, si:dkey-153k10.14, si:dkey-207j16.8, si:dkey-207j16.7, si:ch211-161n3.3, si:dkey-115f9.2, ENSDARG00000096099, abtb3a, si:dkey-6a5.10, pnpla8, si:dkey-234l24.8, nell2b, plxnb2a.1,
ENSDARG00000117468, rps16, si:ch211-91g3.4, ndufb2, nup107, mdm2, alg12, si:dkey-233e3.1, si:ch211-91b17.4, si:ch211-161m3.6, rnf170, rab35a, srrm3, zgc:73226, agpat9l, fbxw8, hira, rnf215, iscua, limk2, si:dkey-174n20.1, si:ch211-225b11.4, camk2b1, radx, brwd3,
si:dkey-237j10.2, pdha1a, anxa1a, vamp8, man1b1b, adamts15a, ift22, zzef1, uap1l1, pkn3, aif1l, si:ch73-223d24.4, igbp1, micu2, alkbh6, hnrnpl, pias2, tars1, polk, ifngr2, iqgap2, arsk, setbp1, alad, tmem203,
kcmf1, ppm1db, mis12, derl2, vps37d, prkrip1, selenow1, si:ch211-122g23.3, rab14, surf4l, si:ch211-271b14.1, psat1, znf1005, LOC110439853, mbd5, bmerb1, si:zfos-323e3.4, keap1b, trim107, lrrc41, gad1b, sema5bb, ccdc88aa, zgc:113227, ccdc85al,
fkbp11, pa2g4a, rpsa, ube2g2, cep20, vps16, itm2ba, calcrlb, zswim2, si:ch211-162i14.1, mcm6, wnt6a, polg2, ten1, cep63, ttc4, mafaa, slc35d1a, nos1apa, cyfip1, slc48a1b, ip6k2b, ppil1, oxtra, sec61a1b,
sycp1, romo1, si:dkey-6e2.2, abhd14b, nat8l2, rtf2, itcha, mims2, ENSDARG00000116076, snrpa1, furina, kif7, zfta, znf16l, ndufs2, serpinh2, LOC137496264, efs, mrpl52, rcor2, exoc6b, hsbp1a, dennd2b, slc7a6os, tpma,
znf710b, kcna4, dis3l, si:dkey-148a17.3, si:dkeyp-80e12.2, heatr3, si:ch211-134o20.4, psmc3, znf408, phf21aa, otog, prkdc, si:ch211-189a15.5, nae1, cdkn1ca, trpm5, rassf7b, hrasb, iqgap1, ankrd46b, hdac8, camk2d1, sdcbp, rwdd4, bmal1b,
znf821, spata6l, LOC137496265, psmd9, rbpms, si:ch211-51h9.7, sh3glb2a, ciao1, abtb1, hdac6, si:dkey-242k1.4, abt1, pim2, pip5k1bb, ndufb11, sh3gl1b, dmbx2, ppardb, prkar2aa, prdm2a, ddx20, ENSDARG00000109841, si:dkeyp-14d3.1, si:ch211-218o21.4, zgc:162200,
ENSDARG00000037476, zgc:174931, arhgef16, mfn2, nfu1, gkap1, cox5bb, ENSDARG00000117780, nr6a1a, lims2, rrp1, plbd2, map3k12, pde11a, si:ch211-245l1.1, si:ch211-245l1.2, atp5mc3a, si:dkey-15i8.4, dnajb2, u2af1, spopla, tra2b, si:dkey-230p4.1, abcb6b, lacc1,
si:dkey-239h2.3, si:dkey-239h2.4, vgll3, U6, LOC100535312, ska3, acmsd, cops8, stk17b, stxbp5l, trim13, spryd7b, rpl8, sona, sema5ba, stam2, hacd2, ikzf2, ube2e3, ENSDARG00000117549, edar
